Organism: Homo sapiens
Source: DisGeNET, all sources
Class: Disease or Syndrome

Score below 0.1, mostly text-mined (26):
DLAT AFP STS CD1D ENTPD1 CRP CTLA4 CYP2D6 DBT FLNB HLA-B HLA-DPB1 ICAM1 IL10 LMNA MIF TNF USO1 MAP3K14 MAP4K4 NXF1 SEC14L2 PTPN22 ACAD8 PYCARD
CTHRC1

Disease: Autoimmune liver disease
UMLS: C0400936
